GO0044428 nuclear part
Homo sapiens, miEAA, miRWalk GO mature

microRNAs (18):
hsa-miR-155-5p, hsa-miR-196a-5p, hsa-miR-1301-3p, hsa-let-7c-5p, hsa-miR-99a-5p, hsa-miR-195-5p, hsa-miR-590-3p, hsa-miR-17-5p, hsa-miR-340-5p, hsa-let-7b-5p, hsa-miR-615-3p, hsa-miR-92b-3p, hsa-miR-320a-3p, hsa-miR-221-3p, hsa-miR-484, hsa-miR-744-5p, hsa-miR-149-5p, hsa-miR-92a-3p
